Organism: Homo sapiens
Source: Enrichr library Rummagene transcription factors
Set type: gene sets mined from supplementary tables of open-access papers
Resource: https://rummagene.com/

Genes (970):
ABAT, ABCA6, ABCA8, ABCA9, ABCB1, ABCC8, ABI3BP, ABLIM3, ACADL, ACADSB, ACE2, ACSL5, ACSM1, ADAM12, ADGRF1, ADGRG2, ADGRV1, ADH1A, ADH1B, ADH1C, ADM, ADORA2B, ADRA2A, ADRB2, AFF3,
AGR3, AIF1, AK5, AKAP12, AKR1C1, AKR1C2, AKR1C3, AKR1C4, AKR7A2, AKR7A3, AKR7L, ALDH1A1, ALDH1A3, ANGPTL1, ANGPTL7, ANKRD35, ANLN, ANXA13, ANXA6, ANXA9, AOAH, AOX1, APBB2, APOBEC3B, APOBEC3D,
APOBEC3F, APOBEC3G, APOBEC3H, APOD, APOL1, APOL2, APOL3, APOL4, AR, ARHGAP11A, ARHGAP15, ARHGAP20, ARID5B, ARMCX2, ARMH4, ARSG, ARSK, ART3, ART5, ARV1, ASAH1, ASB2, ASB9, ASNS, ASPA,
ASPM, ATAD2, ATP6V1C2, ATP8B4, AURKA, AURKB, AXL, B3GNT4, B3GNT8, BANK1, BBOX1, BCAS1, BCL11A, BCL11B, BCL2L10, BCL2L14, BHMT2, BIK, BIRC3, BIRC5, BLM, BMERB1, BMP6, BMP8A, BMP8B,
BMX, BNC2, BOC, BOP1, BRI3BP, BST2, BTG2, BTG3, BTLA, BUB1, BUB1B, C1GALT1, C1QTNF7, C1QTNF9, C1QTNF9B, C1RL, C1S, C3, C6, C7, CA13, CABCOCO1, CACNA2D2, CACNG4, CADPS2,
CALCRL, CALHM5, CANT1, CAPN13, CAPSL, CARD6, CASD1, CASP1, CATSPERE, CAV2, CAVIN2, CBLN4, CBR3, CCDC125, CCDC191, CCDC8, CCDC80, CCDC88B, CCDC89, CCL11, CCL13, CCL15, CCL17, CCL20, CCL23,
CCL8, CCN4, CCNA1, CCNB2, CCND1, CCNE1, CCNG2, CCR2, CCR5, CD109, CD300LF, CD48, CD69, CD74, CD79B, CD83, CD8B, CD8B2, CDC20, CDC25B, CDC25C, CDC42EP3, CDCA3, CDCA5, CDCA7,
CDCA8, CDH1, CDH11, CDO1, CDT1, CEACAM20, CENPA, CENPE, CENPI, CENPM, CENPO, CEP55, CFAP126, CFAP206, CFAP300, CFAP52, CFAP61, CFH, CFHR3, CFHR4, CFI, CFTR, CGN, CH25H, CHAC2,
CHD6, CHODL, CHRNA6, CHST3, CHURC1, CIRBP, CISH, CKAP2L, CKMT2, CKS2, CLCN4, CLDN8, CLEC10A, CLEC4A, CLEC7A, CLEC9A, CLIC5, CLIC6, CLIP4, CLRN3, CLSTN2, CLXN, CLYBL, CMBL, CMTM7,
CMYA5, CNGA1, CNKSR3, CNTNAP3, CNTNAP3B, CNTNAP3C, COL14A1, COL16A1, COL1A1, COL1A2, COL4A5, COL4A6, COL6A3, COL6A6, COL9A1, COL9A3, COLEC11, CPA3, CPVL, CPXM1, CPXM2, CPZ, CRABP1, CRISPLD1, CROT,
CRTAM, CRYAB, CSRP2, CST7, CTSG, CTSL, CTSO, CTSV, CTTNBP2, CX3CR1, CXADR, CXCL1, CXCL12, CXCL14, CXCL2, CXCL3, CXCR6, CYB561, CYB5A, CYB5R2, CYBRD1, CYC1, CYP24A1, CYP26B1, CYP39A1,
CYP4B1, CYP7B1, CYSLTR1, DACH1, DBX2, DCN, DCPH1, DDO, DDR2, DEFB1, DEGS1, DEPDC1, DEPDC1B, DEPP1, DGAT2, DIAPH3, DKK2, DLC1, DMGDH, DNAAF11, DNAH5, DNAH7, DNAI3, DNAI4, DNAI7,
DNAJC12, DNALI1, DNASE1, DNASE1L3, DNER, DOCK8, DOK1, DOK7, DPT, DRC2, DRC3, DSC2, DSC3, DUOXA1, DYNLRB2, DZIP3, E2F1, E2F7, E2F8, EBF1, EBF3, ECM2, ECRG4, EDN2, EDN3,
EDNRA, EFCAB6, EFEMP1, EFHB, EFHC2, EGFR, EGR2, EGR3, EHF, ELAC1, ELAPOR1, ELAPOR2, ELF5, ELN, EMP1, EMX2, EN1, ENPP1, ENPP2, ENPP6, EPB41L4A, EPHB1, EPHX2, ERBB4, ESR1,
EVL, EXO1, F10, F2RL2, FABP7, FAM107A, FAM110B, FAM20A, FAM241A, FAM81A, FAM81B, FAM89A, FANCA, FANCI, FANK1, FAP, FAS, FASLG, FBP1, FBXO15, FBXO16, FCER1A, FGF2, FGF7, FGFBP1,
FGL2, FKBP4, FLI1, FLRT2, FLRT3, FLT3, FMNL2, FMO2, FMO5, FOXC1, FOXM1, FREM1, FRMD6, FRY, FRZB, FSCN1, FSIP1, FSTL1, FXYD1, FYB2, FZD7, GABRP, GAL, GALNT12, GALNT6,
GAS2, GAS2L2, GATA6, GDF10, GEM, GFRA1, GHRL, GIMAP1, GIMAP7, GIMAP8, GINS2, GIPC2, GJB3, GLCCI1, GLI1, GLI2, GLT8D2, GNG11, GOLM1, GPM6B, GPR18, GPR34, GPR65, GPRASP1, GPRIN2,
GPSM2, GRAMD2A, GREB1, GRHL1, GRIK3, GRK4, GRPR, GSTP1, GZMB, GZMH, GZMK, H2AC7, H2AJ, H2AX, HASPIN, HCLS1, HDX, HELZ, HLA-DOB, HMCN1, HNMT, HORMAD1, HOXB2, HOXD8, HPX,
HRK, HSD17B2, HSPB1, HTR2B, HTRA1, HTRA3, ID4, IFI35, IGF1, IGFBP4, IGSF10, IL12A, IL12RB2, IL17RD, IL18, IL18R1, IL1R2, IL20RA, IL22RA2, IL33, IL6ST, IMPA2, INHA, INPP4B, INSIG1,
INTS6L, IQCK, IQGAP2, IQGAP3, IQUB, IRX5, ITGBL1, ITIH5, ITM2A, ITPKA, ITPR3, JAM2, JAML, JHY, KCNE1, KCNG1, KCNJ16, KCNK5, KCNN4, KHDRBS3, KIAA0040, KIF11, KIF20A, KIF23, KIF2C,
KIF4A, KIF4B, KIFC1, KIT, KL, KLHL29, KLK10, KLK8, KLRG1, KLRG2, KMO, KNL1, KRT16, KRT18, KRT23, KRT6A, KRT6B, KRT6C, LAD1, LAMA2, LAMB3, LAMP3, LARGE2, LAYN, LCN2,
LDHB, LEMD1, LFNG, LGALS2, LIMCH1, LMO4, LOXL1, LOXL4, LRFN2, LRFN4, LRG1, LRGUK, LRIG1, LRP8, LRRC17, LRRK2, LTF, LUM, LY75, LY75-CD302, LYNX1, LYNX1-SLURP2, LZTFL1, MAB21L1, MAGED2,
MAGEL2, MAK, MALT1, MAMDC2, MAOB, MAP2K6, MAP9, MAPK10, MCM10, MCM4, MDH1B, MED13, MEIS2, MEIS3, MEIS3P1, MEIS3P2, MELK, MELTF, MEOX2, MFAP3L, MFAP4, MICALL1, MID1, MISP, MKI67,
MMEL1, MMP12, MMP2, MMP23B, MMP3, MMRN1, MNDA, MNS1, MPP7, MPZL2, MS4A2, MS4A6A, MS4A6E, MSX2, MXRA8, MYRIP, N4BP3, NAP1L2, NAP1L3, NAT1, NAT2, NBEA, NCAM2, NCAPH, NCOA7,
NDC80, NDN, NDRG1, NDRG2, NEIL3, NFE2L3, NFIA, NFIB, NFIL3, NFIX, NHERF1, NKAPL, NLGN1, NLGN4X, NLGN4Y, NLRP3, NMB, NME3, NME5, NMI, NOSTRIN, NPM2, NR3C2, NRTN, NT5DC2,
NTN4, NTNG1, NTRK2, NUCB2, NUDT18, NUF2, OCA2, ODC1, OGFRL1, OGN, OLFM4, OLFML3, OLIG1, OMD, OSR1, OTX1, OXGR1, P2RY12, P2RY13, P2RY14, PADI2, PAK5, PCDH18, PCDH7, PCDHB4,
PDCD4, PDE1A, PDGFD, PDGFRA, PDK4, PDZD2, PEBP4, PEDS1, PEDS1-UBE2V1, PELI1, PEX11A, PFKP, PGR, PHGDH, PHYHD1, PHYHIP, PIERCE1, PIGR, PIH1D2, PIK3C2G, PIMREG, PIP, PKP1, PLA2G4A, PLA2G4C,
PLA2R1, PLAC8, PLAC9, PLCE1, PLCL1, PLD4, PLEKHA4, PLPP3, PLS3, PLXNC1, POLQ, POSTN, PPIL6, PPP1R14C, PPP1R1A, PPP2R3A, PRC1, PRDM13, PRELID3A, PRELP, PREX1, PRKX, PRKY, PROM1, PROS1,
PRR15, PRSS27, PSAT1, PSMD12, PTCHD1, PTGDS, PTGER3, PTGER4, PTGIS, PTPRB, PTPRT, PTPRZ1, PTX3, PUF60, PWWP3B, PYHIN1, QPCT, RAB27B, RACGAP1, RAD54L, RAI2, RALGPS2, RARB, RARRES1, RBKS,
RBM11, RBMS3, RCAN1, RCSD1, RDH10, RECQL4, REEP1, REEP6, RERG, RGL1, RGS18, RGS2, RGS4, RHBDL2, RHBG, RHOH, RIMS3, RIMS4, RNASE4, RNASE6, RNF144B, RNF183, RNF217, ROPN1, ROPN1B,
ROPN1L, ROS1, RPP25, RSPH1, RSPO1, RSPO3, RTN4R, RUNDC3B, RUNX1T1, RUNX3, S100B, SAMD3, SAMD9L, SARAF, SCARA5, SCN2B, SCN4B, SCNN1A, SCPEP1, SCRG1, SCUBE2, SDHAF3, SELE, SELL, SELP,
SELPLG, SEMA3C, SEMA3E, SERPINA5, SERPINB3, SERPINB4, SERPINB5, SERPINF1, SFRP1, SFRP2, SFRP4, SH2D2A, SH3BGR, SH3BGRL, SH3RF2, SHC4, SIDT1, SLAMF1, SLC16A1, SLC16A4, SLC16A6, SLC22A5, SLC26A3, SLC26A9, SLC28A3,
SLC2A10, SLC39A6, SLC40A1, SLC46A3, SLC4A11, SLC4A8, SLC5A1, SLC60A1, SLC6A14, SLC6A16, SLC7A5, SLC7A8, SLFN12, SLFN12L, SLPI, SMC1B, SNAI3, SNCAIP, SNED1, SOD3, SORCS2, SORD, SOSTDC1, SOX10, SOX9,
SPARC, SPART, SPATA17, SPATA20, SPATA4, SPEF2, SPON1, SPRR1B, SPRY1, SPTLC3, SRARP, SRD5A1, SRGAP1, ST6GAL1, ST6GAL2, ST8SIA1, STAP1, STAR, STARD10, STEAP1, STEAP1B, STEAP2, STIL, STMN1, STOX2,
SULT2B1, SYTL2, SYTL3, SYTL4, TAC1, TACC3, TAF4B, TASL, TBC1D9, TCEAL1, TCEAL3, TCEAL5, TCEAL7, TCIM, TEK, TENT5B, TFEC, TFF1, TFF3, TGFB2, TGFBR3, TGM1, THBS4, THRSP, THSD4,
THSD7A, TIGD5, TLL1, TLR1, TLR3, TLR6, TLR7, TMC5, TMCC3, TMEM119, TMEM123, TMEM130, TMEM140, TMEM182, TMEM65, TMEM71, TMPRSS13, TMPRSS3, TMTC2, TNFAIP8, TNFRSF21, TNFSF10, TNIK, TNN, TOX,
TOX3, TP53INP1, TP63, TPO, TPPP3, TPX2, TRAF3IP3, TRAT1, TRIM2, TRIM29, TRIM36, TRIM6, TRIP13, TROAP, TRPV6, TSHZ2, TSLP, TSNAXIP1, TSPAN1, TSPAN15, TSPAN6, TSPAN7, TTK, TTYH1, TXLNB,
TXNDC16, TXNIP, UBE2C, UBE2E3, UBE2S, UCHL1, UGCG, VCAN, VEGFA, VGLL1, VLDLR, VSNL1, VTCN1, WIF1, WNT11, WNT3, WWP1, YBX3, ZBTB16, ZDHHC23, ZFP2, ZFP37, ZMYND10, ZNF117, ZNF250,
ZNF286A, ZNF286B, ZNF365, ZNF366, ZNF462, ZNF490, ZNF493, ZNF521, ZNF595, ZNF600, ZNF608, ZNF708, ZNF716, ZNF718, ZNF726, ZNF728, ZNF732, ZNF90, ZSWIM5, ZWINT

Gene set: PMC4531812-13058 2015 618 MOESM11 ESM.xlsx-Metabric Sparse KM 976-TFAP2B TFAP2B
Study: PMC4531812
